pre-mRNA binding
Homo sapiens, Gene Ontology annotations

Binding to a pre-messenger RNA (pre-mRNA), an intermediate molecule between DNA and protein that may contain introns and, at least in part, encodes one or more proteins. Introns are removed from pre-mRNA to form a mRNA molecule.

Identifier: GO:0036002
Parent terms: is a RNA binding
Child terms with annotated genes: pre-mRNA 5'-splice site binding (19); pre-mRNA 3'-splice site binding (6); pre-mRNA branch point binding (14); histone pre-mRNA stem-loop binding (2); pre-mRNA intronic binding (13)
Aspect: molecular function
Evidence codes: IBA biological aspect of ancestor; IDA direct assay; IEA electronic annotation; IPI physical interaction; NAS non-traceable author statement; TAS traceable author statement

Genes annotated directly (21):
- ARGLU1 (arginine and glutamate rich 1): enables, IDA PMID:30698747; IEA
- BANP (BTG3 associated nuclear protein): enables, IDA PMID:26080397
- CELF1 (CUGBP Elav-like family member 1): enables, IDA PMID:11158314; IEA
- CELF2 (CUGBP Elav-like family member 2): enables, IDA PMID:11158314; IEA
- CELF3 (CUGBP Elav-like family member 3): enables, NAS PMID:11158314
- CELF4 (CUGBP Elav-like family member 4): enables, IDA PMID:11158314
- CELF5 (CUGBP Elav-like family member 5): enables, NAS PMID:11158314
- DDX5 (DEAD-box helicase 5): enables, IDA PMID:21343338
- HNRNPA1 (heterogeneous nuclear ribonucleoprotein A1): enables, IDA PMID:25689357; IDA PMID:28985503
- HNRNPU (heterogeneous nuclear ribonucleoprotein U): enables, IDA PMID:22325991
- PPP3CA-DT (PPP3CA divergent transcript): enables, IDA PMID:32440474
- PTBP1 (polypyrimidine tract binding protein 1): enables, IDA PMID:16260624
- RBM22 (RNA binding motif protein 22): enables, IDA PMID:22246180; IBA
- RBM4 (RNA binding motif protein 4): enables, IEA
- RBPMS (RNA binding protein, mRNA processing factor): enables, IEA
- SF3B1 (splicing factor 3b subunit 1): enables, IDA PMID:27720643
- SRSF2 (serine and arginine rich splicing factor 2): enables, IEA
- SRSF6 (serine and arginine rich splicing factor 6): enables, IDA PMID:12549914
- TARBP2 (TARBP2 subunit of RISC loading complex): enables, TAS PMID:19820710
- TRA2B (transformer 2 beta homolog): enables, IDA PMID:25689357
- ZC3H14 (zinc finger CCCH-type containing 14): enables, IDA (has input ATP5MC1; part of mRNA stabilization; occurs in nucleus) PMID:27563065; IDA (part of spliceosome-depend formation of circular RNA; occurs in nuclear speck) PMID:39461343

Shown not to apply (1):
- SRSF3 (serine and arginine rich splicing factor 3): enables, IDA PMID:32440474

Complexes and other annotated entities (5):
- ASAP splicing-associated complex: enables, IDA PMID:12665594
- NineTeen Core complex: enables, NAS PMID:23742842
- PSAP splicing-associated complex: enables, NAS PMID:29934576
- SF3A complex: enables, IPI PMID:10882114
- U4/U6.U5 small nuclear ribonucleoprotein complex: enables, NAS PMID:30975767

Further genes annotated to more specific terms (51):
ELAVL4, EP300, ERI1, HNRNPA2B1, HNRNPL, Homo sapiens (human) HSALNT0209346, Homo sapiens (human) HSALNT0278423, Homo sapiens (human) ncRNA, Homo sapiens (human) non-protein coding lnc-SERHL2-4:1, Homo sapiens (human) non-protein coding lnc-SERHL2-4:2, Homo sapiens (human) novel transcript, Homo sapiens (human) novel transcript, antisense to SNX6, Homo sapiens (human) RNA, U11 small nuclear, Homo sapiens (human) RNA, U12 small nuclear, LINC00471, LINC00869, LINC00910, LINC01138, LINC01780, LINC03126, LOC100128988, LOC105370449, LOC105375683, LOC107984784, LOC124904135,
LOC124904137, LOC124904613, LOC124905314, LOC124906376, OVAAL, PRPF39, PVT1, RBM20, RBM24, RBM41, RBM7, RNPC3, RNVU1-30, SLBP, SLU7, SNRPC, SOX9, TAF12-DT, TARDBP, TTTY14, U2AF1, U2AF1L4, U2AF2, WEE2-AS1, ZRSR2,
ZRSR2P1
